Relations of Homo sapiens SETD7 in curated interaction databases, through Pathway Commons

SETD7 interacts with A1BG (BioGRID) [PMID 21988832]; AGTR1 (BioGRID) [PMID 26186194]; ANXA2 (IntAct/BioGRID) [PMID 24981860]; AR (BioGRID) [PMID 21273441]; ARG1 (IntAct/BioGRID) [PMID 24981860]; ARIH1 (IntAct/BioGRID) [PMID 28514442]; ATG16L1 (BioGRID) [PMID 29634390]; ATRX (BioGRID) [PMID 35831314]; BCAP31 (BioGRID) [PMID 35831314]; BLMH (IntAct/BioGRID) [PMID 24981860]; C9orf78 (BioGRID) [PMID 35241646]; CAMSAP2 (BioGRID) [PMID 34079125]; CASP14 (IntAct/BioGRID) [PMID 24981860]; CCR1 (BioGRID) [PMID 26186194]; CEP170 (IntAct/BioGRID) [PMID 26638075]; CHCHD2P9 (IntAct) [PMID 24981860]; DCD (IntAct/BioGRID) [PMID 24981860]; DNMT1 (IntAct/DIP/BioGRID) [PMID 19282482, 21151116]; DPY30 (BioGRID) [PMID 22939629]; E2F1 (BioGRID) [PMID 20603083, 21320024, 22836579]; EIF3A (BioGRID) [PMID 35831314]; EIF3B (BioGRID) [PMID 35831314]; ENTREP3 (BioGRID) [PMID 26186194]; ESR1 (BioGRID) [PMID 18471979, 24101509]; FOXO1 (IntAct/BioGRID) [PMID 25609649].
SETD7 interacts with GTF2E1 (BioGRID) [PMID 35831314]; H1-2 (IntAct/BioGRID) [PMID 24981860]; H2AC20 (IntAct/BioGRID) [PMID 24981860]; H3-3A (BioGRID) [PMID 17166833]; H3-3B (BioGRID) [PMID 17166833]; H3-4 (BioGRID/HPRD) [PMID 12389038, 21273441, 25042802]; H3C1 (IntAct/BioGRID) [PMID 11779497, 12540855, 15525938, 16415881, 22403242]; H3C10 (IntAct/BioGRID) [PMID 11779497, 12540855, 15525938, 16415881, 22403242]; H3C11 (IntAct/BioGRID) [PMID 11779497, 12540855, 15525938, 16415881, 22403242]; H3C12 (IntAct/BioGRID) [PMID 11779497, 12540855, 15525938, 16415881, 22403242]; H3C13 (HPRD) [PMID 16415881]; H3C14 (HPRD) [PMID 16415881]; H3C15 (HPRD) [PMID 16415881]; H3C2 (IntAct/BioGRID) [PMID 11779497, 12540855, 15525938, 16415881, 22403242]; H3C3 (IntAct/BioGRID) [PMID 11779497, 12540855, 15525938, 16415881, 22403242]; H3C4 (IntAct/BioGRID) [PMID 11779497, 12540855, 15525938, 16415881, 22403242]; H3C6 (IntAct/BioGRID) [PMID 11779497, 12540855, 15525938, 16415881, 22403242]; H3C7 (IntAct/BioGRID) [PMID 11779497, 12540855, 15525938, 16415881, 22403242]; H3C8 (IntAct/BioGRID) [PMID 11779497, 12540855, 15525938, 16415881, 22403242]; H4C1 (BioGRID) [PMID 11779497, 15525938]; H4C11 (BioGRID) [PMID 11779497, 15525938]; H4C12 (BioGRID) [PMID 11779497, 15525938]; H4C13 (BioGRID) [PMID 11779497, 15525938]; H4C14 (BioGRID) [PMID 11779497, 15525938]; H4C15 (BioGRID) [PMID 11779497, 15525938].
SETD7 interacts with H4C16 (BioGRID) [PMID 11779497, 15525938]; H4C2 (BioGRID) [PMID 11779497, 15525938]; H4C3 (BioGRID) [PMID 11779497, 15525938]; H4C4 (BioGRID) [PMID 11779497, 15525938]; H4C5 (BioGRID) [PMID 11779497, 15525938]; H4C6 (BioGRID) [PMID 11779497, 15525938]; H4C8 (BioGRID) [PMID 11779497, 15525938]; H4C9 (BioGRID) [PMID 11779497, 15525938]; HCFC1 (HPRD) [PMID 12670868]; HIF1A (BioGRID) [PMID 25637186]; KLF4 (BioGRID) [PMID 25042802]; L3MBTL1 (BioGRID) [PMID 18408754]; MDM2 (BioGRID) [PMID 26317544]; MED1 (BioGRID) [PMID 22939629]; MYL12B (IntAct/BioGRID) [PMID 24981860]; MYL6 (IntAct/BioGRID) [PMID 24981860]; MYOD1 (BioGRID) [PMID 21859860]; NFKBIA (IntAct) [PMID 21131967]; NR1H4 (IntAct) [PMID 22345554]; NR2F2 (BioGRID) [PMID 21988832]; OGT (BioGRID) [PMID 32994395]; PCNA (IntAct) [PMID 26030842]; PPM1B (IntAct/BioGRID) [PMID 24981860]; PPP1R12A (BioGRID) [PMID 21115810]; PRKAR1A (BioGRID) [PMID 21988832].
SETD7 interacts with PRKN (BioGRID) [PMID 35987950]; PRNP (IntAct/BioGRID) [PMID 29791485]; PTPN2 (IntAct/BioGRID) [PMID 27880917]; RB1 (IntAct) [PMID 21119616]; RELA (IntAct/DIP/BioGRID) [PMID 18650421, 19262565, 19864627, 21131967]; RIOK1 (BioGRID) [PMID 29384474]; RNF111 (BioGRID) [PMID 27292644]; RPL29 (IntAct/BioGRID) [PMID 24981860]; SERTAD1 (IntAct/BioGRID) [PMID 21988832]; SIRT1 (IntAct/DIP/BioGRID) [PMID 21245319]; SMAD7 (BioGRID) [PMID 27292644]; SMARCA4 (BioGRID) [PMID 22403242]; SMPX (BioGRID) [PMID 24981860]; SMURF1 (BioGRID) [PMID 27292644]; SMURF2 (BioGRID) [PMID 27292644]; SOX2 (BioGRID) [PMID 25042802]; STAT3 (IntAct/DIP/BioGRID) [PMID 21098664]; STEAP3 (BioGRID) [PMID 21988832]; TAF10 (IntAct/DIP/BioGRID/HPRD) [PMID 15099517, 16415881]; TAF6 (BioGRID) [PMID 15099517]; TAF7 (IntAct/DIP/BioGRID/HPRD) [PMID 15099517, 16415881]; TBP (BioGRID) [PMID 15099517]; TGM3 (IntAct/BioGRID) [PMID 24981860]; TP53 (BIND/IntAct/DIP/BioGRID/HPRD) [PMID 15525938, 16415881, 17108971, 17805299, 21245319, 21988832 and 1 more]; TRIM21 (BioGRID) [PMID 32102992].
SETD7 interacts with TRIM25 (BioGRID) [PMID 29117863]; TXN (IntAct/BioGRID) [PMID 24981860]; UBXN7 (BioGRID) [PMID 26389662]; UHRF1 (BioGRID) [PMID 30357346]; ZFP41 (BioGRID) [PMID 26186194].
SETD7 is in a complex with AXIN1 (CORUM) [PMID 27046831]; CTNNB1 (CORUM) [PMID 27046831]; YAP1 (CORUM) [PMID 27046831].